Organism: Mus musculus
Source: miEAA, GO Annotations indirect mature

microRNAs (3):
- mmu-miR-3076-3p
- mmu-miR-3470b
- mmu-miR-324-5p

microRNA set: negative regulation of proteoglycan biosynthetic process (GO:1902729)
